Abnormal Midbrain Development (MP:0003864)
Mus musculus, Enrichr library KOMP2 Mouse Phenotypes 2022

Set type: genes associated with a phenotype
Resource: https://www.mousephenotype.org/

Genes (31):
Slc39a4 Uggt1 Egr1 Glmn Ndufaf8 Mdh2 Pigq Pcgf1 Slc30a9 Chchd1 Faf2 Alg10 Hibch Grhl2 Slc35b4 Fhod3 Ift43 Pcnp Rgl1 Nr6a1 Ppp1r35 Rad9a Bmp4 Actr5 Junb
Ipo9 Got2 Sufu Atp1b3 Ankmy2 Ift52
